# Primary Hypertrophic Osteoarthropathy, Autosomal Recessive, 2

Organism: Homo sapiens
Source: Rat Genome Database disease ontology annotations
Evidence codes: IAGP association of genotype and phenotype

Genes annotated directly (2):
- LOC123038185: IAGP from ClinVar PMID:28492532
- SLCO2A1 (solute carrier organic anion transporter family member 2A1): IAGP from ClinVar; IAGP from OMIM; IAGP from ClinVar PMID:22197487; 7 more

Identifier: DOID:9000535
Synonyms: HYPERTROPHIC OSTEOARTHROPATHY, PRIMARY, AUTOSOMAL RECESSIVE, 2/ENTEROPATHY SYNDROME; PHOAR2; PHOAR2E; PHOAR2-ENTEROPATHY SYNDROME
Parent terms: is a primary hypertrophic osteoarthropathy
